# Sensory Perception

Organism: Homo sapiens
Source: Harmonizome dataset Reactome Pathways 2024
Set type: pathway
Association: protein-pathway associations from curated pathways
Measurement: association by literature curation

The series of events required for an organism to receive a sensory stimulus, convert it to a molecular signal, and recognize and characterize the signal. This is a neurological process. (Gene Ontology, GO_0007600)

Genes (622):
ABCA4, ACTB, ACTG1, ADCY3, AGRN, AKR1B10, AKR1C1, AKR1C3, AKR1C4, ANO2, APOA1, APOA2, APOA4, APOB, APOC2, APOC3, APOE, APOM, ATP2B1, ATP2B2, AWAT2, BCO1, BCO2, BSN, CABP1,
CABP2, CACNA1D, CACNA2D2, CACNB2, CALHM1, CALHM3, CALM1, CAMKMT, CAPZA1, CAPZA2, CAPZB, CASK, CDH23, CHRNA10, CHRNA9, CIB2, CLIC5, CLPS, CNGA1, CNGA2, CNGA4, CNGB1, CTBP2, CYP4V2, DHRS3,
DHRS9, DNAJC5, EBF1, EPB41L1, EPB41L3, EPS8, EPS8L2, ESPN, ESPNL, EZR, FNTA, FNTB, FSCN2, GNAL, GNAT1, GNAT3, GNB1, GNB3, GNB5, GNG13, GNGT1, GPC1, GPC2, GPC3, GPC4,
GPC5, GPC6, GPIHBP1, GRK1, GRK4, GRK7, GRM1, GRM4, GRXCR1, GRXCR2, GSN, GUCA1A, GUCA1B, GUCA1C, GUCY2D, GUCY2F, HSD17B1, HSD17B6, HSPG2, ITPR3, KCNJ2, KCNMA1, KCNMB1, KCNN2, KCNQ4,
LDB1, LDLR, LHFPL5, LHX2, LPL, LRAT, LRP1, LRP10, LRP12, LRP2, LRP8, LRRC52, METAP1, METAP2, MPP1, MSN, MYH9, MYO15A, MYO1C, MYO3A, MYO3B, MYO7A, NMT1, NMT2, OPN1LW,
OPN1MW, OPN1SW, OR10A2, OR10A3, OR10A4, OR10A5, OR10A6, OR10A7, OR10AC1, OR10AD1, OR10AG1, OR10C1, OR10D3, OR10G2, OR10G3, OR10G4, OR10G6, OR10G7, OR10G8, OR10G9, OR10H1, OR10H2, OR10H3, OR10H4, OR10H5,
OR10J1, OR10J4, OR10J5, OR10K1, OR10K2, OR10P1, OR10Q1, OR10R2, OR10S1, OR10T2, OR10V1, OR10W1, OR10X1, OR10Z1, OR11A1, OR11G2, OR11H1, OR11H2, OR11H4, OR11H6, OR11H7, OR11L1, OR12D2, OR12D3, OR13A1,
OR13C2, OR13C3, OR13C4, OR13C5, OR13C8, OR13C9, OR13D1, OR13F1, OR13G1, OR13H1, OR13J1, OR14A16, OR14A2, OR14C36, OR14I1, OR14J1, OR14K1, OR1A1, OR1A2, OR1B1, OR1C1, OR1D2, OR1D4, OR1D5, OR1E1,
OR1E2, OR1F1, OR1G1, OR1I1, OR1J1, OR1J2, OR1J4, OR1K1, OR1L1, OR1L3, OR1L4, OR1L6, OR1L8, OR1M1, OR1N1, OR1N2, OR1Q1, OR1S1, OR1S2, OR2A1, OR2A12, OR2A14, OR2A2, OR2A25, OR2A4,
OR2A5, OR2A7, OR2AE1, OR2AG1, OR2AG2, OR2AJ1, OR2AK2, OR2AP1, OR2AT4, OR2B11, OR2B2, OR2B3, OR2B6, OR2C1, OR2C3, OR2D2, OR2D3, OR2F1, OR2F2, OR2G2, OR2G3, OR2G6, OR2H1, OR2H2, OR2I1,
OR2J1, OR2J2, OR2J3, OR2K2, OR2L13, OR2L2, OR2L3, OR2L5, OR2L8, OR2M2, OR2M3, OR2M4, OR2M5, OR2M7, OR2S2, OR2T1, OR2T10, OR2T11, OR2T12, OR2T2, OR2T27, OR2T29, OR2T3, OR2T33, OR2T34,
OR2T35, OR2T4, OR2T5, OR2T6, OR2T7, OR2T8, OR2V1, OR2V2, OR2W1, OR2W3, OR2Y1, OR2Z1, OR3A1, OR3A2, OR3A3, OR4A15, OR4A16, OR4A47, OR4A5, OR4B1, OR4C11, OR4C12, OR4C13, OR4C15, OR4C16,
OR4C3, OR4C45, OR4C46, OR4C5, OR4C6, OR4D1, OR4D10, OR4D11, OR4D2, OR4D5, OR4D6, OR4D9, OR4E1, OR4E2, OR4F15, OR4F17, OR4F21, OR4F3, OR4F5, OR4F6, OR4K1, OR4K13, OR4K14, OR4K15, OR4K17,
OR4K2, OR4K3, OR4K5, OR4L1, OR4M1, OR4M2, OR4N2, OR4N4, OR4N5, OR4P4, OR4Q2, OR4Q3, OR4S1, OR4S2, OR4X1, OR4X2, OR51A2, OR51A4, OR51A7, OR51B2, OR51B4, OR51B5, OR51B6, OR51D1, OR51E1,
OR51E2, OR51F1, OR51F2, OR51G1, OR51G2, OR51I1, OR51I2, OR51L1, OR51M1, OR51Q1, OR51S1, OR51T1, OR51V1, OR52A1, OR52A5, OR52B2, OR52B6, OR52D1, OR52E1, OR52E2, OR52E4, OR52E5, OR52E6, OR52E8, OR52H1,
OR52I1, OR52I2, OR52J3, OR52K1, OR52K2, OR52L1, OR52M1, OR52N1, OR52N2, OR52N4, OR52N5, OR52R1, OR52W1, OR56A1, OR56A3, OR56A4, OR56A5, OR56B1, OR56B4, OR5A1, OR5A2, OR5AC2, OR5AK2, OR5AL1, OR5AN1,
OR5AP2, OR5AR1, OR5AS1, OR5AU1, OR5B12, OR5B17, OR5B2, OR5B21, OR5B3, OR5C1, OR5D13, OR5D14, OR5D16, OR5D18, OR5F1, OR5H1, OR5H14, OR5H15, OR5H2, OR5H6, OR5I1, OR5J2, OR5K1, OR5K2, OR5K3,
OR5K4, OR5L1, OR5L2, OR5M1, OR5M10, OR5M11, OR5M3, OR5M8, OR5M9, OR5P2, OR5P3, OR5T1, OR5T2, OR5T3, OR5V1, OR5W2, OR6A2, OR6B1, OR6B2, OR6B3, OR6C1, OR6C2, OR6C3, OR6C4, OR6C6,
OR6C65, OR6C68, OR6C70, OR6C74, OR6C75, OR6C76, OR6F1, OR6J1, OR6K2, OR6K3, OR6K6, OR6M1, OR6N1, OR6N2, OR6P1, OR6Q1, OR6S1, OR6T1, OR6V1, OR6X1, OR6Y1, OR7A10, OR7A17, OR7A5, OR7C1,
OR7C2, OR7D2, OR7D4, OR7E24, OR7G1, OR7G2, OR7G3, OR8A1, OR8B12, OR8B2, OR8B3, OR8B4, OR8B8, OR8D1, OR8D2, OR8D4, OR8G1, OR8G5, OR8H1, OR8H2, OR8H3, OR8I2, OR8J1, OR8J2, OR8J3,
OR8K1, OR8K3, OR8K5, OR8S1, OR8U1, OR8U3, OR8U8, OR8U9, OR9A2, OR9A4, OR9G1, OR9G4, OR9G9, OR9I1, OR9K2, OR9Q1, OR9Q2, OTOF, OTOG, OTOGL, OTOP1, PCDH15, PCLO, PDE6A, PDE6B,
PDE6G, PJVK, PLB1, PLCB2, PLS1, PNLIP, PPEF1, PRKCA, PRKCQ, RAB3A, RBP1, RBP2, RBP3, RBP4, RCVRN, RDH10, RDH11, RDH12, RDH16, RDH5, RDH8, RDX, REEP1, RETSAT, RGS9,
RGS9BP, RHO, RIPOR2, RLBP1, RPE65, RTP1, RTP2, SAG, SCN1B, SCN2A, SCN2B, SCN3A, SCN4B, SCN9A, SCNN1A, SCNN1B, SCNN1D, SCNN1G, SDC1, SDC2, SDC3, SDC4, SDR9C7, SLC17A8, SLC24A1,
SLC26A5, SNAP25, SPTAN1, SPTBN1, STRA6, STRC, STX1A, SYN1, SYP, TAS1R1, TAS1R2, TAS1R3, TAS2R1, TAS2R10, TAS2R13, TAS2R14, TAS2R16, TAS2R20, TAS2R3, TAS2R30, TAS2R31, TAS2R38, TAS2R39, TAS2R4, TAS2R40,
TAS2R41, TAS2R43, TAS2R46, TAS2R5, TAS2R50, TAS2R7, TAS2R8, TMC1, TMC2, TMIE, TPRN, TRIOBP, TRPM4, TRPM5, TTR, TWF1, TWF2, USH1C, USH1G, VAMP2, WHRN, XIRP2

Link: https://reactome.org/PathwayBrowser/#/R-HSA-9709957
